# PMC11056316__F9

Organism: Homo sapiens
Source: Harmonizome dataset PFOCR Pathway Figure Associations 2024
Set type: pathway
Association: protein-pathway associations extracted from figures in published literature
Measurement: association by literature curation

Schematic illustration outlining the mechanism by which PIN operates during osteoclastogenesis (Pathway Figure Optical Character Recognition, )

Genes (7):
ACP5, TRAF6, NFATC1, NOX1, MMP9, ATP6V0D2, RAC1

Study: PMC11056316
Link: https://pfocr.wikipathways.org/figures/PMC11056316__F9.html
